GO term: forebrain radial glial cell differentiation
Species: Mus musculus
Database: Gene Ontology annotations
Description: The process in which neuroepithelial cells of the neural tube give rise to radial glial cells, specialized bipotential progenitors cells of the forebrain. Differentiation includes the processes involved in commitment of a cell to a specific fate.
Identifier: GO:0021861
Synonyms: radial glial cell differentiation in forebrain
Parent terms: is a radial glial cell differentiation; part of forebrain generation of neurons
Aspect: biological process
Evidence codes: IEA electronic annotation; IGI genetic interaction; IMP mutant phenotype; ISO sequence orthology; ISS sequence or structural similarity

Genes annotated directly (9):
- Mettl3 (methyltransferase 3, N6-adenosine-methyltransferase complex catalytic subunit): involved in, IMP PMID:28965759
- Lef1 (lymphoid enhancer binding factor 1): acts upstream of or within, IGI with Lrp6 (occurs in forebrain; results in acquisition of features of radial glial cell) PMID:14715945
- Rhoa (ras homolog family member A): acts upstream of or within, IMP (occurs in cerebral cortex) PMID:22405202
- Mettl14 (methyltransferase 14, N6-adenosine-methyltransferase subunit): involved in, IMP PMID:28965759
- Nfix (nuclear factor I/X): involved in, IMP PMID:27965439
- Gli3 (GLI-Kruppel family member GLI3): acts upstream of or within, IMP (occurs in cerebral cortex; results in acquisition of features of radial glial cell) PMID:9232833
- Hes5 (hes family bHLH transcription factor 5): involved in, ISO
- Lrp6 (low density lipoprotein receptor-related protein 6): acts upstream of or within, IGI with Lef1 (occurs in forebrain; results in acquisition of features of radial glial cell) PMID:14715945
- Hes1 (hes family bHLH transcription factor 1): involved in, ISS; ISO; IEA
